Organism: Rattus norvegicus
Source: Gene Ontology annotations
Aspect: biological process
Evidence codes: IDA direct assay; ISO sequence orthology

Genes annotated directly (2):
- Dpys (dihydropyrimidinase): involved in, IDA PMID:8307005
- Stpg4 (sperm-tail PG-rich repeat containing 4): acts upstream of or within, ISO

Further genes annotated to more specific terms (16):
Aldh6a1, Upp2, Upp1, Upb1, Entpd6, Dctpp1, Dpyd, Cda, Nt5m, Entpd4, Dut, Entpd5, Nt5c, Nt5c3a, Entpd7, Tymp

GO term: pyrimidine-containing compound catabolic process
The chemical reactions and pathways resulting in the breakdown of a pyrimidine-containing compound, i.e. any compound that contains pyrimidine or a formal derivative thereof.
Identifier: GO:0072529
Synonyms: pyrimidine and derivative catabolic process; pyrimidine-containing compound breakdown; pyrimidine-containing compound catabolism; pyrimidine-containing compound degradation
Parent terms: is a catabolic process; is a pyrimidine-containing compound metabolic process
Child terms with annotated genes: pyrimidine nucleobase catabolic process (3); pyrimidine nucleotide catabolic process (16); pyrimidine nucleoside catabolic process (4)
